# neuron projection extension involved in neuron projection guidance

Organism: Homo sapiens
Source: Harmonizome dataset GO Biological Process Annotations
Set type: biological process
Association: gene-biological process associations from curated gene annotations
Measurement: association by literature curation

Any neuron projection extension that is involved in neuron projection guidance. (Gene Ontology, GO_1902284)

Genes (7):
- SLIT1 (slit guidance ligand 1)
- NRP2 (neuropilin 2)
- SEMA3A (semaphorin 3A)
- SLIT3 (slit guidance ligand 3)
- SLIT2 (slit guidance ligand 2)
- SEMA3F (semaphorin 3F)
- NRP1 (neuropilin 1)

Link: http://amigo.geneontology.org/amigo/term/GO:1902284
